Organism: Homo sapiens
Source: Harmonizome dataset PFOCR Pathway Figure Associations 2024
Set type: pathway
Association: protein-pathway associations extracted from figures in published literature
Measurement: association by literature curation

Genes (7):
- ARG1 (arginase 1)
- BMI1 (BMI1 proto-oncogene, polycomb ring finger)
- FAS (Fas cell surface death receptor)
- HLA-G (major histocompatibility complex, class I, G)
- ICAM1 (intercellular adhesion molecule 1)
- OGT (O-linked N-acetylglucosamine (GlcNAc) transferase)
- SMAD3 (SMAD family member 3)

Gene set: PMC10982391__F1
Direct immunomodulatory function of TDEs on CD8+ T cells (Pathway Figure Optical Character Recognition, )
Study: PMC10982391
Link: https://pfocr.wikipathways.org/figures/PMC10982391__F1.html
